Factor: ELK3 (ETS transcription factor ELK3) (part 4 of 4)
Species: Homo sapiens
Database: GTRD 20.06
Method: at least one ChIP-seq meta-cluster of the factor in the promoter, -1000 to +100 bp from the transcription start site

Bound genes, continued:
N4BP1, SLCO3A1, PAM, PIK3C2A, PHKG1, IDUA, SNORA50C, BACH2, CTSE, HNRNPA1P19, TAS1R1, IGF2BP3, NTMT1, SEC61G, YOD1, ZNF429, AC010654.1, ENSG00000228265, ENSG00000258924, BBX, PRUNE1, ENSG00000271538, HDAC6, NUTF2, RPS10-NUDT3,
CPD, AC021422.1, UGT1A1, GADD45G, IQSEC3, WDR35-DT, UBL7, TUSC3, ELAC1, PGM3, FANCL, NOL3, RPL4, GDPD3, ALYREF, CTU2, GEMIN6, VMO1, OBSL1, OR5BA1P, CCDC126, ANKRD52, ZNF318, GLS, ENSG00000246263,
TOP3A, ZDHHC21, RN7SL153P, ZDHHC7, ZNF512B, EGR1, NFKBIB, RPP25L, FAM217B, PECAM1, PLAT, CHMP4A, CDKAL1, ZKSCAN1, AACS, MKRN1, EIF2B4, TRPV4, DNAJB13, C6orf47, MARCHF4, MIR320A, PCOLCE-AS1, UNC45A, MIR5188,
ANKRD17-DT, FBRSL1, BMP4, TGFBI, SAC3D1, NRSN2, EIF2AK1, ZNF559-ZNF177, RPL21, TPT1, ITGAX, LOC100420930, MED24, AC002550.1, ARHGEF7, ENSG00000268643, SEC24C, FOXRED1, ANKRD42-DT, PON2, ADORA1, BZW1, NUDT16-DT, HDAC11, TMC3,
FLG-AS1, ZNF721, ITGAE, SMARCB1, ANP32E, GATB, ACD, ZBTB11, ARL2BP, TM4SF1, POLR3K, TWF1, ADPRM, ENSG00000261147, EIF2D, MFF-DT, MINDY2-DT, PKDCC, HOXD8, ENSG00000205971, ENSG00000281548, STARD6, RNA5SP395, ENSG00000237557, ZNF70,
AC074029.3, MRPL54, SMYD3, ENSG00000227508, FRS3, SLC35E3, GTPBP4, FAM167B, ENSG00000283411, OSBPL1A, ZNF668, DOP1A, SRRM1, ZC3H13, CEP85, HHAT, TMEM209, CALHM3, ALX4, SAP30BP, TSPYL1, NOA1, HDAC3, ATOX1, MAGI2-AS3,
YTHDC1, PRAMENP, SLC25A15, ENSG00000233766, ENSG00000225392, CTSO, NR3C1, ZBTB6, ENSG00000278861, RNU6-1105P, UBE3B, RNF40, WHR1, ACTL6A, TMEM14B-DT, GNPDA2, H2AZ2, TMEM72, RPS9P2, AMPD3, ENSG00000279407, LINC02356, ZGPAT, SRFBP1, ENSG00000261029,
STPG3, ZNF91, NHERF2, SYT11, ENSG00000279835, SPCS1, MYORG, SLC5A9, B3GNT8, DCAKD, DDX49, TMEM230, AC118553.1, CEP164, ABCD4, PELP1, CAMLG, NOD1, APC, ENSG00000256804, FASTKD3, CLDND2, ZFPL1, RUFY2, TASOR2,
MRPS10, ENSG00000267852, SH2B1, MIR670, ENSG00000261299, RIPOR1, UTP25, ENSG00000258197, ENSG00000235151, ARHGAP27P1-BPTFP1-KPNA2P3, PITPNB, TSLP, AOPEP, B3GALT4, ZNF519, YRDC, AC008083.4, MBD5, CALML4, SLC9A1, CATSPERG, SHKBP1, JAM3, SPESP1, EEF1A1P23,
ENSG00000164053, GAR1, CD19, TMPO-AS1, ZNF263, ARSJ, TMEM14C, ENSG00000233509, RRAS, PROX1-AS1, ENSG00000257303, MLX, CEP170B, LRIG2-DT, CHM, YY1, PIAS3, TARS2, AC021594.2, AC007216.2, NF1, ZC3H12A, CTBP1, SKAP2, PPCS,
ANGPTL4, SCML4, ENSG00000279419, H3-3B, ALKBH6, FBXO22, MAPKAPK3, CELSR1, ZNF638, GDF9, CYFIP1, ENSG00000253320, NTF3, ELP2, UBAP1, EOLA1, CLSTN3, ENSG00000265028, AC106028.2, CLTB, HSPA14, LYAR, MIGA2, USP24, SRP54,
BBS10, NICN1, EMG1, ENSG00000227632, NAGS, ENSG00000260000, SLC16A3, LACTB2-AS1, UCHL3, DXO, CCDC183-AS1, B3GNT3, EVC2, ENSG00000280064, ENSG00000176933, CAPN1, TYROBP, PKD1L2, FAM86C2P, ARPC2, GTPBP8, KLHL28, TFAP4, AC004803.1, RORA-AS1,
SGK3, RPLP0, ATP5MGL, GCSH, ATP6V0A2, ACTN4, KIFAP3, LOC389199, FIRRM, ATP5PF, OAZ1, C2orf69, ZCCHC24, ANTXR2, CD300LG, PDIA6, DRC9, BOP1, SRRM2-AS1, TM9SF4, LRRC46, ARHGAP19, TRIM52, ELAC2, RINL,
RPLP1, CA5BP1, HSPA4, ENSG00000270727, ZKSCAN2, EMC6, TRIO, ILF3, ENSG00000235042, FSAF1, TRDD3, SLC9A5, CORO1A, ING4, BUB1, STARD13, LINC01260, SCRN3, SLC75A1, DDB1, ALG8, MRPL20, ELP5, MCM6, ABR,
GBA1, POLR3F, MIR6819, WDR75, ZNF45, HSD52, SCRIB, MPLKIP, DTNA, ENSG00000249240, EEIG2, AP1G1, SUSD5, AC027290.1, TMEM232, ZNF678, THOC7, ENSG00000233268, KIAA0930, RELT, ZNF594, MDN1, TXN2, CCDC121, ASB1,
MYOZ3, E2F5, NCKAP5L, DRC10, CMTR2, ABHD3, ENSG00000233098, FSTL5, FUNDC2, C11orf58, HIF1AN, TSLIG3C, ENSG00000276302, VWCE, ERCC5, URB2, WASHC3, H3C12, ENSG00000274836, INPP4B, ENSG00000267022, EMG1-1, NECTIN2, ENSG00000256073, RPL7AP78,
CNPY3, FGF5, ENSG00000259923, ENSG00000259687, GPC1, PARD6B, LIN52, RPL18, AC022007.1, ERCC4, ENSG00000250857, PHKA2, OTULIN, RNU6-1335P, CLDN4, ZNF700, FAAP24, LOC101928499, STARD10, TOPBP1, SCARNA2, ITPR1, LINC00941, TMEM41B, PPFIA1,
GATA3-AS1, ARPC4, MIR4289, ZNF548, UBE2D3, AC009812.1, CSF1R, CYP39A1, CHD4, SPRY1, XRCC6, TTLL4, ENSG00000256028, ENSG00000244604, TRPV2, COA5, THAP12, RNU6-847P, LOC107986277, RPS7, ENSG00000260729, MYO9B, PPT1, ENSG00000232228, COQ7-DT,
HOOK1, ENSG00000225173, S100A11, AL691403.2, MCF2, SH2D4B, GIT2, FUNDC1, KIF3B, NOAZFP, IL11RA, P4HA1, SEMA5A, MTF1, LINC03009, MAZ, E2F4, CHLSN, ACIN1, ABCC9, CLCN6, SLC45A2, TCERG1, PLK3, ENSG00000258082,
STK25, ENSG00000248114, JOSD1, GPR20, LHFPL5, TXNRD2, UGP2, DYSF, WDR5B, TRNAU1AP, COX7A1, TSSK3, PTDSS2, USP5, ENSG00000234494, MANBA, LZIC, GLIPR1L1, PARP2, MED15, SYT16, CCNL1, FBXL14, MTHFS, NUB1,
AC005486.1, ZNF250, RPP21, F2RL1, EXOC1, CCDC47, MCM8, GHITM, CIAO2A, CSNK2B, NIPSNAP2, TSGA10, CLDN14, AL109976.1, ART5, SAR1A, SNX30-DT, TCF25, ZNF84, ID2-AS1, PHF5A, CEACAM5, C14orf132, SH2D3C, CORO6,
AC087289.5, PRR5L, PATL1-DT, EVX1-AS, CLCNKA, SLC9B1, MRTFA, SLC19A2, FRYL, DPY19L4P2, ITGA6, ATP5F1E, SPTBN4, DCTN1, SAMD11P1, ENSG00000232054, ENSG00000227540, PRPF8, ATP5F1C, LFNG, RPL41, MCPH1-DT, DEAF1, S100A8, ZBTB38,
ENSG00000265799, MGST3, ZNF354B, DUS3L, ETF1, C19orf81, SLC35C1, ENSG00000186854, ZNF792, MLH1, MIR3181, ERMAP, SDF4, R3HDM2-DT, EML3, CEP104, LOC100287290, ENSG00000267640, IL6R, ADAMTS18, ENSG00000237118, MSN, CCNI, ENSG00000100101, HEATR4,
AC007405.2, BRSK2, LRPPRC, ZNF25-DT, TRAPPC6B, S1PR4, ENSG00000280155, BCAR3, ENSG00000246889, SLC35F5, MAPKBP1, RSBN1, ABHD14A-ACY1, NUCKS1, BUD13, EXOC5, SLC28A2-AS1, NUP50-DT, TREM2, AC134349.1, MCTS1, AC090617.1, LIN28B-AS1, PLOD1, TIAL1,
ARV1, FAM78A, IQCH, ZNF655, PAIP1, MRPL44, DCAF5, SYT5, ZNF418, SLC22A11, ZFAND2B, ING1, GARS1, ENSG00000282206, PLD3, WNT7B, RNF144A, AC100835.1, AP1S2, GLS2, FAM131B-AS2, ENSG00000245059, ENSG00000105793, AL596094.1, CYCS,
MMP11, TBC1D23, LRIG2, ENSG00000277966, EGFLAM-AS5, RARG, CTTNBP2NL, SH3BP1, PPWD1, ENSG00000230201, SUMF2, ZNF77, MIR5695, AC016773.1, ROBO4, USP31, CEP76, RNASEK-C17orf49, CERS6-AS1, GCNA, ABI2, CYSRT1, RCC2, PI4KB, PLEKHH3,
DOCK5, APTR, MYO19, NFKBIL1, ENSG00000270977, USB1, CAMTA1, ARPIN-AP3S2, TNPO3, GNAZ, TMEM62, ENSG00000245910, RAE1, NFATC2IP-AS1, RHOC, AP2S1, TRAPPC12, SRBD1, ILDR1, DLGAP4-AS1, PARG, JPT2, ZNF134, TMC4, DNAJB4,
PGR, TSACC, ID2, ENSG00000269038, DDX19A-DT, DPY19L3, GAPDH, XRCC4, SUB1, ENSG00000263809, AC025259.1, BAG4, AL031985.3, SFT2D3, HSD17B1-AS1, IK, SLC17A7, LRP2, CA13, ITPA, ASPHD1, PRMT3, ENSG00000203321, ENSG00000259943, CES4A,
PPP1R7, PTS, PTTG1IP, ZFP37, MLLT10, CLDN12, SLX9, ITGB3, AP006621.1, ENSG00000158747, CDKN2D, PPP1CA, ZNF280A, RNF185, RANBP10, ADAM10, PANK3P1, APOLTP, BBS7-DT, TAL1, GCFC2, COX5A, CHEK2, LOC101928844, DRC12,
LOC100996437, CLPTM1, LLPH-DT, GFI1B, MRPL33, NRXN3, TIMM10, AGO4, RIC8B, GPAA1, PPID, CLASP1, ENSG00000271136, FZD6, NPM1, RAD52, AC087893.2, NAGLU, ENSG00000275294, ENSG00000254786, GOLIM4, SAMD11, ENSG00000249189, RAB11FIP5, PCNX2,
NDUFA13, MKLN1, CCDC7, ARRDC1, MCPH1, CABP1, ENSG00000265758, EMSY, GULP1, HMGA1, PPT2-EGFL8, DPY19L2P4, GRWD1, IGF2BP2, ARHGEF1, ENSG00000267261, RALGAPA1, NHP2, LMNB2, TOR1A, ZNF337, FCF1, NRBF2, NCOR1, CACNA1A,
ENSG00000269026, CRYL1, MIR522, GNAS, MAD1L1, SMYD4, WDR27, PEBP4, ADGRF3, MFAP1, UIMC1, ENSG00000231699, ZNF559, SLC7A7, TRAPPC6A, BRD2, IPO7, CDC25B, IQCK, POGZ, UBA5, FBXO16, SLC2A10, RTN3, PCBP2,
ISG20L2, ATG16L1, WDR35, VPS37C, GOLGA2, SHPK, ENSG00000260081, ITPR3, DICER1, TECPR2, INTS15, ENSG00000271888, CTDSPL2, ENSG00000229559, ADGRL1-AS1, AVL9, KCNMA1-AS1, H3C6, OFD1, DNPEP-AS1, SPDYC, PLTP, MIRLET7D, BBS2, BTK,
DDX39B-AS1, COG2, ENSG00000279140, LINC01606, ZNF692, GVQW3, COQ4, RPL37, AL355483.1, PGAP2, SLC30A7, ZNF570, ENSG00000270177, ENSG00000260608, CMC2, FBXO33, PIWIL4, PPIL2, TTC32, ZNF81, BSDC1, ENSG00000164616, SGPP1, SMUG1, PSMD13,
KLHL20, EXOC3L4, SNX7, WWP2, APPBP2, LINC02593, PPP1CB, SMARCC2, E2F1, ENSG00000280968, CAPZA1, ANKAR, TRPS1, HMBOX1, ADGRL4, ARAP1, ENSG00000269019, LYNX1, NUCLEOLIN, ATXN2-AS, CDKN2AIP, BX322557.1, SLFN5, RPS3, TRIP12,
IRF2BP2, GLI3, ZNF436, FBXO9, FTH1, APBA3, ZCCHC2, ARSD, ENSG00000261485, IARS1, PCNX1, PPM1N, ENSG00000280254, NELFE, AHCY, NSUN2, FRMD5, LRRC42, ACAP3, JAG1, MIR3929, TSHZ2, SGO2, SRGAP3, SLC38A3,
CLIC1, ERCC6, FGF12, CALU, TSC2, MCMDC2, EP300-AS1, PCED1B, RAB2A, SLC6A6, TMED4, ENSG00000279650, RPS25, LINC02285, STAU2, NAA80, GOT1, WDR36, ENSG00000277830, GPATCH4, MPPE1, TMEM160, WHAMM, ZNF280C, NID1,
SLC6A15, BCL2L12, TES, GTF2H4, SCAT1, ENSG00000238215, POLR1C, CYREN, MIR6090, PRICKLE1, NLRC3, PYROXD2, DNASE1, PHF7, ZRANB3, EBF1, TMEM234, GUF1, ADGRG6, RUNX1T1, ZNF25, CRABP2, SIM2, SLC30A9, ECHDC1,
SNORA26, CLPX, FANCD2, MAGI2, HERC2, GTF2H3, TRIM26, NBR2, IFNGR1, SPAG1, EIF4A2, ABHD12, UBTD1, CCNG2, SELENOM, KIAA0753, FAM3A, AC097532.2, SRRM5, RANBP1, ERBIN, ZNF766, OSTM1, TACC3, SNX25,
TBCEL, FBLN2, MYD88, MAP4K5, ERGIC3, ERFL, SOD2, ACSL1, WDR46, TRBV7-3, EXOSC5, ANKRD29, MEOX2, MRPS18A, RPS21-DT, RERE, PDGFRB, TYW1B, CCNDBP1, MIR4269, C10orf143, SH3BP2, B2M, ENSG00000233797, WRAP53,
MBOAT7, AGL, RAB30, SAMD8, Z93930.2, GATC, AC093512.1, GPN2, CNRIP1, ZNF669, KCNQ5, TOLLIP, ENSG00000258633, C8orf74, RPL7AP14, AC010320.1, TRMO, GM2A, TMEM64, BCORL1, CTDNEP1, PHTF2, LRRC52-AS1, TTC14, SLC25A48-AS1,
AC008572.1, HCG18, TRAM2-AS1, EPB41L3, TIGAR, COX6B1, DPP8, TMEM255A, COMMD5, MAMLD1, ENSG00000234509, PC, WEE2-AS1, HORMAD2, MT1E, AC243829.1, FAM66B, ARID4A, FAM168B, PCBD1, CKMT2, C1QTNF4, ENSG00000231154, LOC105372295, SOCS4,
ENSG00000267764, TBC1D9, ALKBH4, DZANK1, CIPC, DAB2, PARK7, LINC00708, ENSG00000255517, HIPK3, BCKDHA, ABCB8, IGF2R, COPG2, CYP2W1, ABCF1, ZNF511-PRAP1, GCA, ENSG00000215006, CFP, KDM4C, MYL6, SCG2, PALS1, RRAGC,
CAB39, TSTD3, KRT8, ZNF585B, SNORD46, AC011498.1, ENSG00000280138, DLEC1, GNB1L, AC002470.1, RN7SL654P, TTC28-AS1, CPSF1, RPL21P122, ADCY1, STXBP4, ENSG00000280671, AL161772.1, TLK1, BCL7B, TUBA4A, TOR4A, ZCWPW1, ENSG00000272192, MTPN,
ENSG00000260475, DYNC2H1, AC134312.6, HSD17B4, HSPBP1, TOMM5, MZF1, RHOBTB1, INPP1, SOCS5, DOCK11, ADK, ENSG00000237662, DGCR6L, ARHGAP20, TTC17, ENSG00000272645, ZNF174, CCDC71, GCNT2P1, ENSG00000259164, TTC12, MID2, SRD5A3-AS1, PGBD2,
PHLDB3, NPAT, SORCS2, MTRF1, TOP1, EIF3E, TMA7, ENSG00000259375, OPA1, ZFHX2, ATF7IP2, CAMKK2, AL118558.3, NEDD4L, MAP3K11, UCKL1, GATAD2B, SLC25A29, MIR130AHG, GABBR1, VPS52, GGNBP2, ENSG00000140650, NEK3, NCAPG,
LMLN, ENSG00000279087, HYOU1, NAT14, FAM81A, CPVL, ENSG00000242073, CDR2-DT, EDRF1-DT, NOS3, TAP1, ST3GAL4, PNPO, C14orf119, RPGR, CXXC1, ARMC10, SPAST, MRPS16, SLC41A1, C1orf52, ODAD3, PECR, NCAM1, ENSG00000159216,
HSBP1L1, GRIPAP1, SEPTIN7-DT, LAPTM4A, ECD, SUSD2, ZNF337-AS1, LOC100421259, VIM, BEST3, ENSG00000223653, PER2, BAG6, REXO5, PSMA7, MGME1, DENND2B, RFKP3, ZNF517, RNF4, ATP6AP1-DT, SUMO1, PASK, MIR1278, COMMD4,
GRN, ZC3H6, FO704657.1, KDM3A, KAT2A, GADD45A, SPATA2L, NAA40, ERBB2, TRAF2, ARHGEF12, CEBPZ, BICDL1, ENSG00000279781, IFI30, SART3, FAM114A2, CRKL, PSD4, KPNB1-DT, MTX1LP, CAMK2N1, FHIP1B, SLC22A17, SENP1,
ENSG00000272989, CSNK1G3, RNF207, IGHV3-54, RUNX3, ARF4, GGA3, DDX39B, GTF3C1, ACO2, BCAT1, ENSG00000255400, ENSG00000260927, LARP1B, DLAT, METTL18, ALKBH5, OGFOD2, DENND2C, NAXD, SMIM14, PIERCE2, SPECC1L, TDP1, ENSG00000250651,
SRPRB, ANXA9, ENSG00000227028, LINC00853, LIN37, EML5, ASGR1, AC007314.1, UMAD1, ITPRIPL2, MED29, ENSG00000276332, VPS13B-DT, SERINC3, ENSG00000233529, AL391834.1, MIR4665, HSPB1, UBE2Z, QSER1, VWA5A, CYP3A51P, SLC25A24, AK6, SPATA6L,
HEBP2, NUP58, PARVB, EHBP1, NEDD1, ST13, LINC02958, ALG3, AC073842.1, FAM86EP, UFL1, ENSG00000234770, TMEM102, URM1, NBN, VAT1L, ZNF621, PAK1IP1, ZNF438, BTBD1, DPCD, POLL, HCG27, GALNS, BBC3,
ERMN, SCO2, CXCR4, ENSG00000250299, PSMC3IP, AC127002.2, GPATCH2L, SNRPC, FRMD3, HSPA6, KDELR1, ANKRD11-DT, TOP2B, ALOXE3, PLPP2, THAP6, ADRM1, CRIM1, ENSG00000254197, B4GALT1-AS1, CASKIN2, KCNN3, GABARAPL1, STAP2, GOPC,
LOC122526780, RPL9P3, RPN2, C2orf68, SNAI2, MIP, EML2, SF3A2, PLAC9, POU2F1, ACTL8, CDC23, PITPNA-AS1, AC135050.5, EPB41L5, MMP20-AS1, PLCB3, SDK2, ZNF391, POLA1, MAP9, ENSG00000249599, KIAA1614, ALDH1A3, MAML1,
SEC11A, STIM1-AS1, DNAJA1, AC068724.1, PLSCR1, ZNF341-AS1, RAPSN, NSA2, CFAP36, ME2, ENSG00000224467, NKX3-1, RAB39A, ENSG00000260219, CLEC16A, ZNF182, THADA, POLR2K, NSD1, SMIM29, MICU2, C16orf46, WDR53, PDE7B, ADIPOR1,
TAX1BP1, DERL1, LEMD2, SUGT1, ATOSA, RNF121, HSPA1B, FLYWCH2, ENSG00000274637, AL162595.2, RAB2B, ENSG00000258011, APLP2, RABEP1, HOXD1, RPL14P6, AC136475.8, OTUB2, MIR4521, JKAMP, SLC15A4, TXNDC15, HSD17B7P2, RNF31, MIR4776-2,
AC015795.1, METTL4, GNB5, RPL36, GRIN2C, JAGN1, C8orf58, ID3, ENSG00000279176, TMEM79, AC120042.1, MIR647, GSN-AS1, ARPC1A, SLC5A10, SNORD37, AC125257.2, AC025580.3, TUBGCP6, EAF1, CD44, B4GAT1, ASS1P7, ENSG00000234350, AP005273.1,
DAD1, CTSA, ITPKB, CLIP1, KLHL3, CENPW, MAPK1, LOC101927687, RBFOX3, TANGO2, ENSG00000270890, ARHGAP31-AS1, RNA5SP240, TNK2, AL136181.1, AC106900.1, ENSG00000271430, HTD2, SH2D6, ARFIP2, ZNF675, DHCR7, SGTA, LOC105370047, QTRT1,
TAPBP, ORC2, INTS8, SLC2A5, TRAPPC8, DCAF17, DMTF1, LOC124901355, ENSG00000196295, FIRRE, AL158071.4, ENSG00000270209, MAP2K5-DT, UBR4, ANKRD42, IFT25, ENSG00000228015, XRCC3, VIRMA, HDDC3, ENSG00000234233, ENSG00000238164, HDAC4, SLC9A7P1, ABCC1,
PIM2, AP005329.3, CEP55, ENSG00000273472, ENSG00000270708, TRIM24, ENSG00000258446, REST, MIR26A1, XRCC1, TSLIG1, AC137630.4, C5orf15, ENSG00000279724, KRT80, PTPRJ, ITPK1, ENSG00000259827, SLC38A4-AS1, MYL12A, SMARCAD1, PLXNB2, LINC01506, NRXN2, RXRB,
ENSG00000223797, LOC100128993, ZNF605, HNF1B, CLINT1, RNF167, MAGI1, UBE2Q2P1, ENSG00000269533, DGKA, AC242426.2, ZNF114, CMTM8, PDXDC2P-NPIPB14P, EMC3, OLIG2, PAN2, GAPDHP53, ZSCAN21, CCDC30, PIGF, STIMATE-MUSTN1, HOXB1, ARPIN, PURB,
ZNF431, PTGES3L, LARP1, OGG1, MINDY4, FHAD1, ENSG00000236869, MYBBP1A, ITIH4, DIPK1A, ENSG00000239969, RAB4B, DDX25, FAM110A, KIAA1671, CCDC9, PDLIM5, MIR4770, ENSG00000216439, CIB2, ATP13A4, ITFG2-AS1, ZNF266, TLN2, WEE1,
ECM1, AC103996.3, H2BC27P, UCHL5, NOX4, AL356441.1, ZNF185, ELAVL2, AC092120.1, RICTOR, ATP5PB, DIAPH1, CYB5R4, TTC41P, TPM3P9, FEN1, MIR4433B, ADRB1, RPUSD1, BTBD6, LINC00661, PTPN1, RNU6-1214P, PVT1, RAB24,
FNIP1, RSRC2, RABL3, ENSG00000228917, ANAPC11, TPGS1, ZNF580, RPL5, SLC25A37, ENSG00000260233, GPANK1, ENSG00000255159, SENP7, ZNF41, OXLD1, SULT6B1, TOMM22, TEC, THUMPD3, KIN, INPPL1, AC007787.1, SLC25A33, GPAM, LRIF1,
TBC1D10A, ZCCHC9, ENSG00000261202, ENSG00000258101, UFD1-AS1, ENSG00000274059, PEX13, SNORA67, ARHGEF10L, UBXN1, UBE2V2, ANTKMT, LETM1, AC005841.1, IGFBP5, DEMA1, PRR5, GUCD1, SCOC, SP100, DSTN, PRELID1P1, MAP3K10, AC087289.2, THAP10,
STARD5, CFAP298-TCP10L, VPS51P11, MELK, CYBC1, ENSG00000267299, ACOX1, CNOT1, LMBRD2, PUSL1, Metazoa_SRP, PDZK1IP1, ATG3, CUTA, ELOVL5, SPCS3, LOC105374796, LDB1, MIR218-2, ASNSD1, LINC01565, ENSG00000253884, AC013451.2, ENDOV, ALG13,
SLC29A3, ENSG00000279711, ANHX, MIR191, AL161756.1, BBS9, PPP6R3, LAIR2, GPAT3, ISG20, ENSG00000214347, ENSG00000279306, SCLY, EPB41L1, CAMK2N2, MIR30D, LINC02454, SBNO2, PNRC2, TMED2, ZBTB34, ZNF181, RBM12, DENND11, AL513211.1,
ENSG00000237021, PREPL, ZNF555, ENSG00000283208, PRR30, WBP1, RBM43, CCDC86-AS1, OR51A7, ORC6, ZNF419, TMEM67, DLGAP5, BFAR, PTGES2-DT, AC109460.4, AC005954.2, NDFIP2, C9orf43, ZNF397, ZFP28-DT, STEEP1, MIR3183, ENSG00000266950, KBTBD6-DT,
COG7, AP000911.1, SP110, MT1X, CNTN2, KMT5B, SNAP25-AS1, TRIM29, NEK2-DT, NELFCD, INTS5, TLR3, AC011495.3, UTP11, OR8B10P, KDM2A, RHOQ, ENSG00000231294, MCCC1, OLFML3, ENSG00000270607, PSORS1C2, ENSG00000262870, ENSG00000225513, AC114814.1,
KDM3B, CEP57, GON7, KLC2, MRPS31P5, RNGTT, MAPKAPK2, LUC7L3, WBP2P1, SNORD96A, MPST, RFTN1, SCAI, EVI5, LOC124904917, SOX6, AC134772.1, ENSG00000276496, UBALD2, ATP8A1, SNRPD3, RASA1, VOPP1, LOC127814295, CBLB,
SYT1, LINC00896, ENSG00000267750, KCNMA1, SEMA3E, TMEM11-DT, ASAH2B, PHPT1, OR7E47P, ITFG1, AC084864.1, ZNF502, ZNF584, IFT81, ENSG00000199831, AAMDC, PKD1, STYX, HDGFL2, EFL1, NOC2L, STYXL1, VPS36, IFT172, LRRC47,
ZFP41, LOC105370802, PSMF1, SPARC, AC013565.3, SLC44A3, SLC26A5, HNRNPUL2-BSCL2, KANSL1L, TSSC4, TMEM92, ENSG00000151327, RAPGEF6, CSTF3, EIF4A1, VCF1, VIRMA-DT, PPM1F, PTPN23-DT, TXNDC9, ENSG00000258529, FREM1, ENSG00000248101, SLC30A1, IFT54,
RGL1, PRKCD, SIRAL2, SEC22C, ENSG00000231702, HNRNPF, ENSG00000236936, GTF2E1, CTSL, GNG11, KRTAP5-AS1, ENSG00000229068, GPR157, ENSG00000235790, SMUG1P1, VWA8-AS1, AP003170.4, AC096586.2, CDC20-DT, ENSG00000255139, ENSG00000267179, STIL, MIR6782, HYPK, GOLGA4-AS1,
ALDH1A2, LINC01003, PLP2, ENSG00000272869, WDR45, SNORD94, ERH, SLC38A10, CCT6P1, ADCY6, ZNF384, RNPS1, TIMM17B, SPRY4, SMG9, BAX, MIR6781, LINC02674, ZNF773, PIK3CA, KPNA4, ZNRF1, CCDC24, DLL1, PAIP2B,
ZNF654, ENSG00000283352, FLVCR2, C1QTNF1, ENSG00000256646, BRMS1, NIPSNAP1, PCF11, WRAP73, ENSG00000253618, GPR155, RAI1, MIR1284, PCED1A, AVEN, UQCRQ, CRBN, WDR4P1, ENSG00000266969, LINC02537, RPS2P11, ECI2, AP000347.2, POP7, SHOC2,
AQP7, AL360012.1, ENSG00000263307, ENSG00000267952, STBD1, CETN3-AS1, AFG2A, MRPL12, ZNF317, RGL3, CHEK1, C12orf57, TAOK2, ENSG00000260778, SETD4, MRPL10, SPSB1, PPP2R3C, COX6A1, ZNF778, HAAO, CYB561A3, CLASRP, NPHP3-ACAD11, RAPGEF1,
LOC124904522, MAN2B1, USP1, WASHC2C, NR2C2, AC084116.1, SESN3, POC1A, PDE4B, TIMM10B, FNBP4, AP001432.1, CASP8AP2, FUBP1, ZNF470, ITGB1BP1, SMS, PRKAG1, GZF1, NDUFA3P6, CHD9, AL135905.1, CEMP1, TLE3, RSL1D1,
ARHGDIG, ZNF26, TADA1, PDAP1, ORMDL2, ENSG00000259340, ENSG00000255432, INCENP, VPS26C, AC145207.2, ENSG00000152926, GCNAP1, ATP2A3, POLR2LP1, ZNF292, NDUFV1-DT, PALM2AKAP2, MYL12B, AC121338.1, ENSG00000227383, MRO, HLA-DMA, IPO13, ZNF746, PRAG1,
ARHGAP21, ENSG00000235013, SNORD108, RTL8A, REC8, SIAH2, LBX2, ENSG00000221990, ENSG00000170919, AC008403.3, RNF103-CHMP3, TNK1, ACADSB, DPEP1, SCFD1, UGGT1, OBI1, TAF5L, SLC43A2, POLRMT, NDRG1, MIR5089, SNORA48, ENSG00000244619, AC097639.1,
POU3F1, POC5, AC019118.2, AC010997.5, EAF2, HARS2, PLRG1, RPL10AP1, RPL18AP16, SLCO4A1, OS9, LINC02623, HIBADH, KLC1, ENSG00000267477, ELF4, PDGFB, ARMC7, GLG1, UQCC5, OTUD6B, ABCA5, LOC124902815, PANK2, ZNF470-DT,
PLEKHG4, AP1AR, DBF4, PLAC8, CEP89, TTC21A, NQO1-DT, SEC13, RECQL4, RAB27B, PTGES3L-AARSD1, LXN, METTL14, CLDN11, CIAO1, LAMC1, PTCD3, PARPBP, CDC42BPA, PDCD7, UNC50, PSMC1, RAD51AP2, RPL18A, CLVS1,
ZNF622, DRC3, DYNLT2, LPCAT4, MIS18BP1, FADD, NDUFS7, MAX, COPB2, ENSG00000224311, KRTAP5-3, BAG1, TESMIN, MBOAT1, RBM42, TAF2, ZNF561, MAFB, NPPA-AS1, MRPS9, NGEF, ENSG00000188185, ZNF24, STK32C, MIR3164,
RAB11FIP1, MIIP, TRIM41, WIPF2, HIPK2, ESR2, CRNKL1, ENSG00000172186, ALMS1P1, ENSG00000255568, RBM33, DHX30, CDK15, CARD8, RPRD1B, ADGRE3, ZNF576, TSEN34, CIC, HIGD2B, NUTM1, TMEM91, CDK2AP2, GPR63, IPO8,
ENSG00000275161, ENSG00000225739, STRAP, MYBL1, TM9SF3, CDKL5, POLM, ELAVL1, TARDBP, WAS, PTBP1, EBLN3P, MIR6750, ENSG00000111850, DHX8, NIT2, SAXO1, CABYR, FOXM1, SLC47A2, AC074212.1, ZNF273, PFKP, CD63-AS1, POLR2M,
PHACTR3, DPYSL2, FBXL12, SPSB3, AC233992.3, ENSG00000279393, ERLIN2, ENSG00000236519, ENSG00000267699, ENSG00000227313, RAD51, FOS, ZNF22-AS1, ELMO3, PPP1R12B, ACAT2, DDX39A, TNFAIP3, DNAJC25, AC026691.1, ALDH3B1, RTTN, IFT74, MLLT1, MERTK,
CISH, LINC02282, NAV1, MEF2A, LINC01278, SLC20A2, HIPK1, SAXO4, TXNDC17, BECN1, ENSG00000272967, MBD4, RGS12, TMEM185A, SYMPK, KRTAP8-1, FIGNL2, CDC73, GLCCI1, TWSG1-DT, ENSG00000234705, CHKB-DT, POLR2F-AS1, SAMD14, CMTM7,
IGFBP2, NTRK1, DMXL1, MIR4432HG, HSPB6, FLVCR1-DT, FAM135A, MAF, ANKRD18B, AC108449.3, SLAIN2, BET1L, RHOD, IFT22, ATP6V1G2-DDX39B, CBL, WDFY2, RPSAP5, C1QTNF6, VPS16, ZNHIT6, CIMIP2B, CENPT, INPP5A, AL354919.2,
EEF1A1, NR1I2, VPS33A, AC112220.2, PRMT1, FNTA, LNCTAM34A, RLF, EIF3M, AC114956.3, PLGRKT, ELOF1, POLR3B, HPX, AC008438.2, KBTBD3, SP4, AC007950.2, PAIP2, PCLAF, ENSG00000242759, PHF14, PGD, A1BG-AS1, PTPN23,
SFI1, ENSG00000279344, STARD3, FLNA, DTWD1, L3MBTL3, PBXIP1, ENSG00000259370, CDK5RAP2, MED31, SLC51A, LOC730098, ENSG00000215237, ENSG00000234569, WDR5, VTRNA1-3, TRAPPC2, TNFRSF9, MCEMP1, AC104564.2, ENSG00000264920, FBXW7, PNPLA4, ENSG00000271040, CAT,
GART, ZFYVE9, AC097461.1, RPS12P20, AL365436.2, RNF20, GHRHR, PRSS48, CES2, ENSG00000233836, JMJD6, LEMD3, LINC01779, SRP9, LOC124900637, STAB2, AP4M1, LINC01970, FLJ33534, MTCYBP27, LRP5, RAB1A, THOC3, FAU, ENSG00000283635,
PRKDC, CISD2, SNORD10, ENSG00000226822, BABAM2, ENSG00000226644, ZFPM2, BLOC1S5-TXNDC5, TMEM205, RSPRY1, PALB2, HMGN1, EEF1E1, AC124067.2, NPL, LMBR1L, ENSG00000205534, PWWP2A, ENSG00000242337, PAQR4, SPATS2L, TXNDC12, RECQL5, INKA2, TEX14,
SPAG8, IL12B, ENSG00000175170, ENSG00000232298, PSMA5, DOK4, LOX, CDC42, PPFIA3, CLN8, NOP58, GABARAPL2, PTPRH, SPATA24, RANBP17, PPP2R5E, NR2C1, CIT, ABCC8, MARCHF5, SBF1, TREX1, AP001412.1, EIF3J-DT, C22orf42,
ACY1, DNLZ, CPAP, SCAND3-AS1, ERCC2, PHLDB1, AGPAT1, COQ5, FAM43A, CPPED1, ERC1, ERG, HAGLR, ZNF473, SLC2A8, ST6GALNAC2, MNMIP1, SLC16A7, TM2D1, SYS1, ENSG00000254749, ENSG00000236269, STK38L, RAB5IF, AP3M1,
METTL27, RHOJ, ZMPSTE24, PRRT1, AC138512.1, ETAA1, HNRNPLL, EVA1B, TRABD-AS1, SNTG2, C22orf23, AP000350.5, CCDC77, MFN1, HCLS1, STEAP1, STXBP5L, KMT2B, DIXDC1, CDC42EP4, AL645608.1, MDM2, HOMER2, CEP83-DT, NIPBL,
RWDD2A, SLC25A28, ENSG00000224786, TNIK, AC067930.1, ODF2-AS1, CPNE1, ADORA2A, DESI1, AC092112.1, TIPE1, RPS2P46, PGAM5, DIO3OS, ANKRD45, ENSG00000267765, HEATR5B, ENSG00000247199, OAZ3, ENSG00000271543, SNX30, RAP1B, RPS18, C15orf40, DHX37,
ENSG00000255270, STX11, AL392172.1, ADCY7, FAIM2, CCZ1B, ZBTB35, CNKSR3, SERBP1, HSP90AA1, AC231533.1, EFCAB6-DT, ZNF264, UBXN4, AC005253.1, STEAP2, COPZ2, FADS1, NDEL1, ENSG00000233665, TRBV19, POLA2, CPNE3, SMIM29-AS1, NTAQ1,
C12orf56, FRMPD2, POLR2H, ENSG00000240338, FJX1, HCFC2, ERAL1, SUGP1, EXTL2, NSMCE1, ZNF565, PEX6, USP32, NDUFAF1, DCBLD2, RAB4A-AS1, NSDHL, TBL3, ZNF79, CCDC90B, EXOSC9, CCDC171, HLA-L, SLC22A23, EPM2AIP1,
DCLRE1A, SRF, TMEM35B, AL049840.5, MTHFR, DCP1B, ENSG00000253330, NCR1, SLC7A6OS, LCMT2, HMCES, GPR55, PPP2R1B, CREBRF, PKP4, MIRLET7IHG, ATP2C1, DMWD, RBM15, XPO1, MRPS7, ACYP1, ENSG00000269352, TMEM11, ENSG00000267648,
AC109462.2, BMAL1, CCL14, QPCTL, ARPC3, RPL31P59, ATAD3B, AC007998.4, ENSG00000230993, THOC2, ZNF329, GCNT1, RPS6KB2, ENSG00000260302, LAT2, ENSG00000282827, HSCB, PPARA, CSRP1, ATXN2, ZMYM2, PEPD, POU3F2, ENSG00000269859, ADPGK,
PTTG1, NIF3L1, AC083843.2, PCCA, ITCH, ZC3HAV1, PPM1A, ENSG00000272734, RPL21P95, TFB2M, TMEM218, NUP88, ELOC, EIF4EBP2, NAGA, DNAL1, ZBED8L, RGMB, LYSMD4, EHHADH, KMT5A, MACROD2-AS1, PBLD, COX6C, DNAJC21,
FAM89A, LINC02148, YES1, ENSG00000231856, MSANTD3, BCAS3, TRERF1, SYT14, CARMIL2, PER1, C9orf40, ACTR5, MIMS1, FRAT2, AC133550.3, MRPL30, ENSG00000249763, SNAP47, ZSCAN26, ENSG00000235253, RRP9, TMEM165, CAGE1, GMCL1, MFSD6,
ENSG00000232504, RHOBTB2-AS1, RNASET2, SLC2A11, CAPZB, FRMD4B, PRKAB1-AS1, TOB1-AS1, UQCC6, SNRPG, FBXL13, ZNF777, DMTF1-AS1, FKBP1A, IMP3, MEIS1, TUSC2, SH3D19, SEC23B, CHCT1, WASHC5, LRRC27, ENSG00000267986, ZNF765, SOCS7,
ZBTB10, GLI1, UGGT2, COL8A1, LOC101928053, DCUN1D4, SEC14L1, ARID5B, SNORD12C, SNHG4, TRAM2, LIAS, SLC15A3, TRBV9, CHTF8, MIEF1, METTL13, DHRS4L2, ATG4C, PPL, TIMM23B, SUGCT, ZFP57, MALAT1, NUP98,
ABI1, TPO, CCNL2, ENSG00000269054, ISL1, MRPL50, FZD7, RHOBTB2, ADI1, AC079336.1, DCP2, IST1, SNED1, UGDH, RABAC1, COPA, DDX6, ZNF524, GDAP1, WDR7, HCP5, BCL2, TSNAX-DT, POLR1E, ZNF790,
PARP16, ATXN7, AC073283.2, YBX1, MGA, ENSG00000257179, SLC9A8, STPG1, MAFF, OCEL1, PIK3C3, TAF1C, ZNF136, LINC01600, RAD51AP1, MSRB1, HIKESHI, HTRA3, ENSG00000277142, DIAPH3, ZBTB5, N4BP2, AC093152.1, TTC14-DT, CISD3,
TUBGCP2, BTBD19, WT1, AC002310.4, SPATA41, CENPC, RSAD1, NUSAP1, RAPGEF4, BROX, AC044839.3, SLC25A3P1, GTF3C5, ULK4, ENSG00000271569, SNORD84, SAMD4B, AP001360.1, PFN1, REV3L, PFDN2, KRT10, HNRNPA0, PHKB, TIMM8B,
MED23, NUF2, ZNF747-DT, ZNF501, ZNF212, AMN1, CENPQ, ENTPD3, ENSG00000251445, AP001172.2, SKA1, STRADB, ICE2, CDPF1, VPS13B, GOLGB1, EEF2K, FBN3, ENSG00000278986, UBE4B, GLB1L, PEX26, ENSG00000232851, MYO1B-AS1, LCLAT1,
INTS9, SSR1, PLEKHG5, COQ10B, HGSNAT, CDH18, TAFA2, PKD1P6, AKAP2, MIR4795, CBX8, ENSG00000272662, TRIP13, AC103724.3, ZNF790-AS1, IGFN1, AK9, LOC124900224, LINC02569, PI4KA, AC002401.1, CHRNB2, LRWD1, SFR1, METAP2,
ATM, ENSG00000224093, TNRC6C, DERA, STX16-NPEPL1, ALDOA, B9D2, AGPAT4, AC011474.3, MRPL49, CDAN1, TSNARE1, WDCP, ENSG00000176700, FOXN2, AHSA2P, ANKRD13C, Z99774.1, SYN2, TM2D3, PSMD12, CCDC92B, TVP23C, FMC1, ARFGAP3,
LMNA, MITF, AC067747.1, PEAK1, CHROMR, ENSG00000226856, STX10, MTHFD2L, ENSG00000237653, PPP2CB, PRDM4, EIF4E2, KDM6B, NR2C2AP, AC142472.1, LOC100420066, ZNHIT1, LMAN1, ENSG00000233937, PCNA, HCG9, FAM222B, LINC01686, MIR199A2, PRIM2,
TP53AIP1, RNF214, OSGEPL1, ENSG00000166848, ENSG00000283590, RNU5A-1, CAV1, POP5, NEMP1, C11orf71, FANCB, CYP3A7, ENSG00000277324, SLC25A4, UBE2E1, SF3B2, NAA35, USP53, KBTBD11, WNT2B, NME7, SLC5A6, C6orf62, CD2BP2, AC003991.1,
FOXG1, OSGEPL1-AS1, ZNF487, CYP2R1, FSTL1, GREB1L, ZNF227, ATG7, FKTN, PYROXD1, PRICKLE2, TNRC6B, AC118344.1, ZBTB7B, MIR6736, ARHGAP1, RNF166, UBP1, SIKE1, GABPB1, LGALS7, ENSG00000256500, KANSL3, PDZD9, ZFYVE1,
HYCC2, CCDC150, ZNF718, CFAP61, ACSS3, ENSG00000261423, CTNNBIP1, SNTA1, PLXDC1, SLC61A1, ANKEF1, AP1M1, ATP6AP1, SYT17, ENSG00000272980, SNHG16, EZR-AS1, SCARA3, NOL11, EOLA2-DT, ITFG2, RMP64, CHP1, DDHD1-DT, BAIAP2,
PRPF6, PDXP, PTPDC1, SLC39A6, EEA1, LPCAT1, ENSG00000281133, PYCR2, AMN1-AS1, BCAS2
